# glycine encephalopathy 2

Organism: Danio rerio
Source: Alliance of Genome Resources disease annotations
Evidence codes: IEA electronic annotation

A glycine encephalopathy that has material basis in homozygous or compound heterozygous mutation in the AMT gene, which encodes a member of the glycine cleavage system (protein T), on chromosome 3p21.

Associated genes (1):
- amt (aminomethyltransferase): implicated via orthology, IEA based on AMT (Hsa)

Identifier: DOID:0061001
Synonyms: GCE2
Parent terms: is a glycine encephalopathy
